# HIPK3 (homeodomain interacting protein kinase 3)

Organism: Homo sapiens
Source: KEA3, Cheng.PPI library
Content: binding partners compiled by Cheng and colleagues

Interacting proteins (31):
AR, ARRB2, C1QA, CREB1, DAXX, FADD, FAS, FLNC, GLUL, GORASP1, GRB2, HEYL, LIMD1, LIMK2, LIMS2, MBD1, MTMR4, NR2F2, RGS3, SIAH1, SIAH2, SKIL, SNIP1, SUMO1, TGFB1I1,
TOX4, TP53, TP73, UBE2I, ZNF107, ZYX
